# box C/D methylation guide snoRNP complex binding

Organism: Macaca mulatta
Source: Gene Ontology annotations
Aspect: molecular function
Evidence codes: IBA biological aspect of ancestor; IEA electronic annotation

Binding to a box C/D methylation guide snoRNP complex.

Genes annotated directly (1):
- NOPCHAP1 (NOP protein chaperone 1): enables, IBA; IEA

Identifier: GO:0062064
Parent terms: is a snoRNP binding
